PMC9276750-41416 2022 1748 MOESM3 ESM.docx-0-Genes Sign UP In FAP Stromal Cells
Homo sapiens, Enrichr library Rummagene signatures

Study: PMC9276750
Set type: gene sets mined from supplementary tables of open-access papers
Resource: https://rummagene.com/

Labelled up (384):
ABL2, ACTA2, ACTB, ACTG1, ACTN1, ACTR3, ADAM12, ADAMTS12, ADAMTS2, AEBP1, AGR2, ALDH1A3, ALDOA, ANGPTL2, ANGPTL4, ANKH, ANKRD28, ANTXR1, AP2S1, APOD, ARF4, ARL4C, ARPC2, ASPN, ATP6V0B,
B4GALT1, BASP1, BCAT1, BGN, BHLHE41, BICC1, BMP1, C1QTNF6, C3, CA12, CALB2, CALU, CAPG, CAPZB, CCDC34, CCL18, CCL20, CCL3, CCL3L1, CCL3L3, CCN1, CCN2, CCN4, CD276, CD82,
CD99, CDH11, CDK4, CERCAM, CFI, CFL1, CHI3L1, CHN1, CHPF, CKAP4, CLEC11A, CMTM3, CNIH1, CNN1, CNN2, COL10A1, COL11A1, COL12A1, COL15A1, COL16A1, COL1A1, COL1A2, COL3A1, COL5A1, COL5A2,
COL6A1, COL6A2, COL6A3, COL7A1, COL8A1, COMP, COPZ2, COTL1, CPXM1, CRABP2, CREB3L1, CTHRC1, CTSB, CTSK, CXCL1, CXCL2, CXCL3, CXCL5, CXCL6, CYP1B1, DCBLD1, DDIT4, DES, DIO2, DPYSL3,
EFEMP2, EGFL6, EIF4E2, EMILIN1, ENAH, ENC1, ENO1, EPSTI1, EPYC, ERRFI1, EVA1A, F2R, FAM20C, FAM3C, FAP, FBXO32, FGF7, FHL2, FIBIN, FKBP10, FKBP11, FKBP7, FMOD, FN1, FNDC1,
FSCN1, FSTL1, FTH1, FTL, G0S2, GAPDH, GAS1, GEM, GGT5, GJA1, GJB2, GLIPR1, GLT8D2, GOLM1, GPX7, GPX8, GREM1, GSTO1, HCFC1R1, HDLBP, HIF1A, HILPDA, HOPX, HSPA5, HTRA1,
HTRA3, ID3, IER3, IGF1, IGFBP3, IGFBP4, IGFBP5, IGFL2, IGFL3, IGFL4, IKBIP, IL6, IL7R, INAFM1, INHBA, ISLR, ITGA11, ITGA5, ITGAV, ITGB1, ITGB5, ITGBL1, KDELR1, KDELR2, KDELR3,
KIAA0930, KIAA1217, KLF6, KRT18, KRT19, KRT8, LDHA, LGALS1, LMAN1, LMCD1, LMO7, LOX, LOXL1, LOXL2, LRRC59, LTBP1, LTBP2, LUM, LXN, LY6E, MAGED1, MANF, MARCKSL1, MATN3, MDFI,
MDK, MEST, MFAP2, MICAL2, MICOS10-NBL1, MIF, MMP1, MMP11, MMP14, MMP2, MMP23B, MMP3, MMP7, MPZL1, MRC2, MT1X, MT2A, MXRA8, MYDGF, MYH10, MYH9, NBL1, NINJ1, NME1, NME4,
NNMT, NREP, NRP2, NTM, OLFML2B, OST4, OSTC, P3H1, P3H4, P4HA1, P4HB, PALLD, PCOLCE, PDGFC, PDGFRB, PDGFRL, PDLIM2, PDLIM3, PDLIM4, PDLIM5, PDLIM7, PDPN, PERP, PFN1, PGAM1,
PGAM4, PGK1, PHLDA3, PKM, PLAU, PLAUR, PLIN2, PLIN3, PLOD1, PLOD2, PLPP4, PLXDC2, PODNL1, POSTN, PPIB, PPIC, PRAF2, PRDX4, PRELID1, PRRX1, PRSS23, PTGDS, PTK7, PTTG1IP, PXDN,
PYCR1, RAB31, RAI14, RARRES1, RARRES2, RBP4, RCN1, RCN3, REG4, RGS3, RIN2, RPL22L1, RPL28, RPLP1, RUNX1, RUNX2, S100A11, S100A16, SAR1A, SDC1, SEC13, SEC24D, SEC31A, SEC61A1, SEC61G,
SELENOM, SEPTIN11, SERPINE1, SERPINE2, SERPINF1, SERPINH1, SEZ6L2, SFRP2, SFRP4, SGK1, SH3BGRL3, SH3PXD2A, SLC12A8, SLC16A3, SLC20A1, SLC39A14, SLC44A1, SLC6A6, SOD2, SOX4, SPARC, SPATS2L, SPHK1, SPINK4, SPOCK1,
SPON1, SPON2, SRPX2, SSR3, STEAP1, STEAP1B, STEAP2, SUGCT, SULF1, SULF2, SURF4, SVIL, TAGLN, TAX1BP3, TDO2, TFF1, TGFB1, TGFB3, TGFBI, THBS1, THBS2, THY1, TIMP1, TIMP2, TIMP3,
TMED3, TMED9, TMEM158, TMEM167A, TMEM208, TMEM45A, TMEM98, TMSB10, TNC, TNFAIP3, TNFAIP6, TNFRSF12A, TPBG, TPI1, TPM1, TPM2, TPM4, TTC3, TUBA1C, TUBB, TWIST1, TYMP, UNC5B, UQCC2, VCAN,
VGLL4, VMP1, WIPI1, WNT2, WNT5A, WTAP, YIF1A, ZFAND2A, ZYX
